Phenotype: histone H4K20 methyltransferase activity
Species: Danio rerio
Database: ZFIN single-gene phenotypes, by affected structure or process
Description: Catalysis of the reaction: S-adenosyl-L-methionine + histone H4 L-lysine (position 20) = S-adenosyl-L-homocysteine + histone H4 N6-methyl-L-lysine (position 20). This reaction is the addition of a methyl group to the lysine residue at position 20 of the histone H4 protein.
Identifier: GO:0042799
Synonyms: histone H4 lysine 20-specific methyltransferase activity; histone H4K20 methylation; histone lysine N-methyltransferase activity (H4-K20 specific); histone methylase activity (H4-K20 specific); histone methyltransferase activity (H4-K20 specific); histone-H4K20 methyltransferase activity
Parent terms: is a protein-lysine N-methyltransferase activity; is a histone H4 methyltransferase activity
Aspect: molecular function

Genes whose perturbation gives this phenotype (2):
- kmt5aa (lysine methyltransferase 5Aa): (disrupted) TU + MO2-kmt5aa ZDB-PUB-110207-18; (disrupted) TU + MO1-kmt5aa ZDB-PUB-110207-18
- wnt8a (wingless-type MMTV integration site family, member 8a): (disrupted) TU + MO1-wnt8a + MO2-wnt8a ZDB-PUB-110207-18
